Relations of Homo sapiens MIPOL1 in curated interaction databases, through Pathway Commons

MIPOL1 interacts with AIRIM (IntAct/BioGRID) [PMID 32296183]; ANKRD23 (IntAct/BioGRID) [PMID 32296183]; ARNT2 (IntAct/BioGRID) [PMID 24722188]; ATP5PO (IntAct/BioGRID) [PMID 25416956]; B2M (IntAct) [PMID 20064372]; BEX2 (IntAct/BioGRID) [PMID 25416956]; BYSL (IntAct/BioGRID) [PMID 25416956, 32296183]; C1orf35 (IntAct/BioGRID) [PMID 32296183]; C2CD6 (IntAct/BioGRID) [PMID 32296183]; CCDC120 (IntAct/BioGRID) [PMID 32296183]; CCDC146 (IntAct/BioGRID) [PMID 32296183]; CCDC172 (IntAct/BioGRID) [PMID 28514442, 33961781]; CCDC33 (BioGRID) [PMID 25416956]; CCT3 (IntAct/BioGRID) [PMID 25416956, 32296183]; CDC37 (IntAct/BioGRID) [PMID 32296183]; CDK18 (IntAct/BioGRID) [PMID 25416956]; CKS1B (IntAct/BioGRID) [PMID 25416956]; DAXX (IntAct/BioGRID) [PMID 32296183]; DCAF4 (BioGRID) [PMID 37689310]; DGCR6 (BioGRID) [PMID 24722188]; DSCR9 (IntAct) [PMID 35914814]; DUSP13A (BioGRID) [PMID 27432908]; DUSP13B (BioGRID) [PMID 27432908]; DYNC1I2 (BioGRID) [PMID 28718761]; EAF1 (IntAct/BioGRID) [PMID 25416956].
MIPOL1 interacts with EIF4E2 (IntAct/BioGRID) [PMID 25416956]; ENKD1 (IntAct/BioGRID) [PMID 25416956, 32296183]; EXOC8 (IntAct/BioGRID) [PMID 32296183]; FAM124B (IntAct/BioGRID) [PMID 32296183]; FAM161A (IntAct/BioGRID) [PMID 25416956, 32296183]; FAM161B (IntAct/BioGRID) [PMID 32296183]; FAM90A1 (IntAct/BioGRID) [PMID 32296183]; FAM9C (BioGRID) [PMID 33961781]; FBF1 (IntAct/BioGRID) [PMID 25416956]; FMNL2 (BioGRID) [PMID 32296183]; GADD45GIP1 (IntAct/BioGRID) [PMID 32296183]; GEM (IntAct/BioGRID) [PMID 32296183]; HAUS1 (IntAct/BioGRID) [PMID 25416956]; HNRNPL (BioGRID) [PMID 28611215]; HSPA5 (IntAct/BioGRID) [PMID 30021884]; IKZF3 (IntAct) [PMID 32296183]; KDF1 (IntAct/BioGRID) [PMID 32296183]; KIAA1328 (IntAct) [PMID 32296183]; KIF9 (IntAct/BioGRID) [PMID 32296183]; LAGE3 (IntAct/BioGRID) [PMID 32296183]; LATS2 (BioGRID) [PMID 24255178]; LENG1 (IntAct/BioGRID) [PMID 32296183]; LRRC39 (IntAct/BioGRID) [PMID 26186194, 28514442, 33961781]; MAGEA6 (IntAct/BioGRID) [PMID 21516116, 25416956, 32296183]; MBD3 (IntAct/BioGRID) [PMID 32296183].
MIPOL1 interacts with MCM7 (IntAct/BioGRID) [PMID 25416956]; MFAP1 (IntAct/BioGRID) [PMID 25416956]; MOS (IntAct/BioGRID) [PMID 32296183]; MYLIP (IntAct/BioGRID) [PMID 25416956]; NEBL (IntAct/BioGRID) [PMID 25416956]; NINL (BioGRID) [PMID 26485645]; NTAQ1 (IntAct/BioGRID) [PMID 32296183]; PAX6 (IntAct/BioGRID) [PMID 32296183]; PBX4 (IntAct/BioGRID) [PMID 32296183]; PIP (BioGRID) [PMID 33961781]; PKN1 (IntAct/BioGRID) [PMID 32296183]; PPP1R13B (IntAct/BioGRID) [PMID 25416956]; PRDM16 (BioGRID) [PMID 32296183]; PRPF31 (IntAct/BioGRID) [PMID 25416956, 25910212]; RBM41 (IntAct/BioGRID) [PMID 25416956]; RCOR3 (IntAct/BioGRID) [PMID 25416956]; REL (IntAct/BioGRID) [PMID 32296183]; RGS2 (IntAct/BioGRID) [PMID 28514442, 33961781]; RIIAD1 (BioGRID) [PMID 32296183]; RNF123 (BioGRID) [PMID 29676528]; RNF6 (BioGRID) [PMID 26871637]; RTP5 (IntAct/BioGRID) [PMID 25416956]; SCNM1 (IntAct/BioGRID) [PMID 25416956, 32296183]; SH3BP5L (IntAct/BioGRID) [PMID 28514442, 33961781]; SHANK3 (IntAct/BioGRID) [PMID 21653829].
MIPOL1 interacts with SMARCE1 (IntAct/BioGRID) [PMID 25416956, 32296183]; SNAP91 (IntAct/BioGRID) [PMID 32296183]; SNTG2 (IntAct/BioGRID) [PMID 32296183]; SRCAP (IntAct) [PMID 32296183]; SRPK2 (BioGRID) [PMID 26167880]; SSX3 (IntAct/BioGRID) [PMID 25416956, 31515488, 32296183]; STMN3 (IntAct/BioGRID) [PMID 32296183]; TBC1D7 (IntAct/BioGRID) [PMID 32296183]; TCHP (IntAct/BioGRID) [PMID 25416956]; THAP8 (BioGRID) [PMID 33961781]; TNIP2 (BioGRID) [PMID 27609421]; TSEN15 (IntAct/BioGRID) [PMID 32296183]; TSGA10IP (IntAct/BioGRID) [PMID 32296183]; TSPYL4 (IntAct/BioGRID) [PMID 27173435]; TTC12 (IntAct/BioGRID) [PMID 25416956, 26871637]; TTC23 (IntAct) [PMID 32296183]; TXN2 (IntAct/BioGRID) [PMID 32296183]; UBE2I (BioGRID) [PMID 32296183]; UBE2K (IntAct/BioGRID) [PMID 25416956, 32296183]; USH1C (IntAct/BioGRID) [PMID 25416956]; UTP25 (IntAct/BioGRID) [PMID 25416956, 29892012]; VIRMA (BioGRID) [PMID 29507755]; ZGPAT (IntAct/BioGRID) [PMID 25416956, 26871637]; ZNF408 (IntAct/BioGRID) [PMID 28514442, 33961781]; ZNF688 (BioGRID) [PMID 26871637].
MIPOL1 interacts with ZNF785 (BioGRID) [PMID 26871637].